Gene list: 19643001-Table2
Species: Homo sapiens
Database: Harmonizome dataset GeneSigDB Published Gene Signatures
Study: PMID:19643001
Link: http://genesigdb.org/genesigdb/signaturedetail.jsp?signatureId=19643001-Table2
Set type: PubMedID
Association: gene-PubMedID associations by PubMedID of publication reporting gene signature
Measurement: association by data aggregation

Genes (8):
CST3, CYP27A1, TNFAIP1, CAV3, PGP, ENO3, LRRC20, EGLN1
